ZNF326
Homo sapiens, miEAA, NPInter mature

microRNAs (49):
- hsa-miR-125b-2-3p
- hsa-miR-1278
- hsa-miR-135a-5p
- hsa-miR-135b-3p
- hsa-miR-181a-3p
- hsa-miR-181b-5p
- hsa-miR-181c-3p
- hsa-miR-181d-5p
- hsa-miR-188-3p
- hsa-miR-2054
- hsa-miR-21-3p
- hsa-miR-302a-3p
- hsa-miR-302b-3p
- hsa-miR-302c-3p
- hsa-miR-302d-3p
- hsa-miR-302e
- hsa-miR-31-3p
- hsa-miR-3119
- hsa-miR-323a-3p
- hsa-miR-338-3p
- hsa-miR-340-3p
- hsa-miR-372-3p
- hsa-miR-373-3p
- hsa-miR-4262
- hsa-miR-4275
- hsa-miR-429
- hsa-miR-466
- hsa-miR-489-3p
- hsa-miR-490-3p
- hsa-miR-491-3p
- hsa-miR-501-3p
- hsa-miR-502-3p
- hsa-miR-513b-5p
- hsa-miR-520a-3p
- hsa-miR-520b-3p
- hsa-miR-520c-3p
- hsa-miR-520d-3p
- hsa-miR-520e-3p
- hsa-miR-520f-3p
- hsa-miR-520g-3p
- hsa-miR-520h
- hsa-miR-548m
- hsa-miR-577
- hsa-miR-590-3p
- hsa-miR-633
- hsa-miR-649
- hsa-miR-655-3p
- hsa-miR-888-3p
- hsa-miR-9-3p
